Organism: Homo sapiens
Source: miEAA, miRWalk GO mature

microRNAs (26):
- hsa-miR-30a-5p
- hsa-miR-223-3p
- hsa-miR-130b-3p
- hsa-miR-215-5p
- hsa-miR-92a-3p
- hsa-miR-148a-3p
- hsa-miR-1-3p
- hsa-miR-335-5p
- hsa-miR-31-5p
- hsa-miR-192-5p
- hsa-miR-16-5p
- hsa-miR-9-5p
- hsa-miR-222-3p
- hsa-miR-615-3p
- hsa-miR-124-3p
- hsa-miR-7-5p
- hsa-miR-15b-5p
- hsa-miR-15a-5p
- hsa-miR-193b-3p
- hsa-miR-18a-3p
- hsa-miR-484
- hsa-miR-29a-3p
- hsa-miR-34a-5p
- hsa-miR-128-3p
- hsa-miR-186-5p
- hsa-miR-26b-5p

microRNA set: GO0050750 low density lipoprotein particle receptor binding
